Organism: Homo sapiens
Source: Harmonizome dataset Rummagene Transcription Factor Associations 2026
Set type: transcription factor
Association: gene-transcription factor associations from automated text-mining of biomedical literature
Measurement: association by text-mining

Genes (60):
ALKBH6 ANKRD27 APLP1 ARHGAP33 CAPNS1 CEBPG CEP89 CLIP3 COX6B1 DMKN DPY19L3 FAAP24 FXYD5 GARRE1 GPATCH1 GPI GRAMD1A HAUS5 KCTD15 KIRREL2 LIN37 LRFN3 LRP3 LSM14A LSR
NFKBID NPHS1 NUDT19 PDCD2L PDCD5 PEPD POLR2I PROSER3 PSENEN RBM42 RGS9BP RHPN2 SCN1B SDHAF1 TBCB THAP8 TMEM147 U2AF1L4 UBA2 USF2 WDR62 WTIP ZFP14 ZFP82 ZNF146
ZNF181 ZNF260 ZNF30 ZNF302 ZNF382 ZNF529 ZNF565 ZNF566 ZNF599 ZNF792

Gene set: PMC12079334-ADVS-12-2501734-s002.pdf-191-ENSG00000168813_ZNF507
Study: PMC12079334
